Organism: Rattus norvegicus
Source: Rat Genome Database, Mammalian Phenotype annotations

Genes whose perturbation gives this phenotype (8):
- Alms1 (ALMS1, centrosome and basal body associated protein): PMID:30385718
- Lepr (leptin receptor): PMID:32710530
- Nppa (natriuretic peptide A): PMID:24006081
- Rag1 (recombination activating 1): PMID:23364523
- Rarres2 (retinoic acid receptor responder 2): PMID:29906243
- Sod3 (superoxide dismutase 3): PMID:31972339
- Tmem67 (transmembrane protein 67): PMID:11095650
- Tph2 (tryptophan hydroxylase 2): PMID:36169206; PMID:32909922

Phenotype: increased mean systemic arterial blood pressure
increase in the average arterial pressure during a single cardiac cycle
Identifier: MP:0004875
Synonyms: increased mean arterial pressure
Parent terms: is a increased systemic arterial blood pressure
